positive regulation of natural killer cell mediated cytotoxicity directed against tumor cell target (GO:0002860)
Homo sapiens, miEAA, GO Annotations indirect mature

microRNAs (153):
hsa-let-7b-5p, hsa-miR-103b, hsa-miR-106a-5p, hsa-miR-106b-5p, hsa-miR-10a-5p, hsa-miR-1193, hsa-miR-1227-3p, hsa-miR-1267, hsa-miR-1270, hsa-miR-1277-5p, hsa-miR-129-5p, hsa-miR-1299, hsa-miR-1304-3p, hsa-miR-132-3p, hsa-miR-139-3p, hsa-miR-142-5p, hsa-miR-16-1-3p, hsa-miR-16-5p, hsa-miR-17-5p, hsa-miR-1827, hsa-miR-190a-3p, hsa-miR-1910-3p, hsa-miR-1915-3p, hsa-miR-20a-5p, hsa-miR-20b-5p,
hsa-miR-21-5p, hsa-miR-212-3p, hsa-miR-218-5p, hsa-miR-223-5p, hsa-miR-2467-3p, hsa-miR-25-3p, hsa-miR-2681-5p, hsa-miR-26b-5p, hsa-miR-3160-3p, hsa-miR-3171, hsa-miR-32-5p, hsa-miR-320a-3p, hsa-miR-323b-3p, hsa-miR-335-5p, hsa-miR-339-5p, hsa-miR-346, hsa-miR-3609, hsa-miR-3612, hsa-miR-3614-3p, hsa-miR-363-3p, hsa-miR-363-5p, hsa-miR-367-3p, hsa-miR-367-5p, hsa-miR-3672, hsa-miR-3691-5p,
hsa-miR-376b-5p, hsa-miR-376c-5p, hsa-miR-377-5p, hsa-miR-379-3p, hsa-miR-380-3p, hsa-miR-3911, hsa-miR-3924, hsa-miR-411-3p, hsa-miR-421, hsa-miR-4257, hsa-miR-4272, hsa-miR-4284, hsa-miR-4294, hsa-miR-432-3p, hsa-miR-4325, hsa-miR-4421, hsa-miR-4423-5p, hsa-miR-4495, hsa-miR-4497, hsa-miR-4524a-3p, hsa-miR-4531, hsa-miR-4537, hsa-miR-4639-3p, hsa-miR-4640-3p, hsa-miR-4659a-3p,
hsa-miR-4659b-3p, hsa-miR-4691-5p, hsa-miR-4705, hsa-miR-4709-5p, hsa-miR-4710, hsa-miR-4725-5p, hsa-miR-4727-5p, hsa-miR-4752, hsa-miR-4769-3p, hsa-miR-4782-5p, hsa-miR-4796-3p, hsa-miR-4797-5p, hsa-miR-5007-5p, hsa-miR-5011-5p, hsa-miR-505-3p, hsa-miR-511-3p, hsa-miR-511-5p, hsa-miR-513c-5p, hsa-miR-514b-5p, hsa-miR-516b-5p, hsa-miR-5186, hsa-miR-5189-3p, hsa-miR-519a-3p, hsa-miR-519b-3p, hsa-miR-519c-3p,
hsa-miR-519d-3p, hsa-miR-526b-3p, hsa-miR-548a-3p, hsa-miR-548ah-5p, hsa-miR-548ar-3p, hsa-miR-548az-3p, hsa-miR-548e-3p, hsa-miR-548f-3p, hsa-miR-550b-2-5p, hsa-miR-558, hsa-miR-5582-3p, hsa-miR-5590-3p, hsa-miR-5692a, hsa-miR-5699-3p, hsa-miR-5706, hsa-miR-6086, hsa-miR-615-3p, hsa-miR-620, hsa-miR-630, hsa-miR-650, hsa-miR-6501-5p, hsa-miR-6511a-3p, hsa-miR-6511a-5p, hsa-miR-6511b-3p, hsa-miR-6516-3p,
hsa-miR-6745, hsa-miR-6749-3p, hsa-miR-676-5p, hsa-miR-6764-5p, hsa-miR-6792-3p, hsa-miR-6793-3p, hsa-miR-6794-3p, hsa-miR-6798-3p, hsa-miR-6812-3p, hsa-miR-6817-5p, hsa-miR-6830-3p, hsa-miR-6832-3p, hsa-miR-6864-3p, hsa-miR-6875-3p, hsa-miR-6880-5p, hsa-miR-7-1-3p, hsa-miR-7-2-3p, hsa-miR-7159-5p, hsa-miR-744-3p, hsa-miR-7703, hsa-miR-7850-5p, hsa-miR-7855-5p, hsa-miR-8055, hsa-miR-8056, hsa-miR-892a,
hsa-miR-92a-3p, hsa-miR-92b-3p, hsa-miR-93-5p
